Compound: bisindolylmaleimide iv
Species: Homo sapiens
Database: DSigDB
Evidence: PubChem bioassay activity

Targets (5):
- CLK3 (CDC like kinase 3)
- PIM1 (Pim-1 proto-oncogene, serine/threonine kinase)
- PIM2 (Pim-2 proto-oncogene, serine/threonine kinase)
- SLK (STE20 like kinase)
- STK16 (serine/threonine kinase 16)
